Gene list: NOG
Species: Homo sapiens
Database: Harmonizome dataset Pathway Commons Protein-Protein Interactions
Description: noggin. The secreted polypeptide, encoded by this gene, binds and inactivates members of the transforming growth factor-beta (TGF-beta) superfamily signaling proteins, such as bone morphogenetic protein-4 (BMP4). By diffusing through extracellular matrices more efficiently than members of the TGF-beta superfamily, this protein may have a principal role in creating morphogenic gradients. The protein appears to have pleiotropic effect, both early in development as well as in later stages. It was originally isolated from Xenopus based on its ability to restore normal dorsal-ventral body axis in embryos that had been artificially ventralized by UV treatment. The results of the mouse knockout of the ortholog suggest that it is involved in numerous developmental processes, such as neural tube fusion and joint formation. Recently, several dominant human NOG mutations in unrelated families with proximal symphalangism (SYM1) and multiple synostoses syndrome (SYNS1) were identified; both SYM1 and SYNS1 have multiple joint fusion as their principal feature, and map to the same region (17q22) as this gene. All of these mutations altered evolutionarily conserved amino acid residues. The amino acid sequence of this human gene is highly homologous to that of Xenopus, rat and mouse. [provided by RefSeq, Jul 2008] (NCBI Entrez Gene Database, 9241)
Link: http://www.ncbi.nlm.nih.gov/gene/9241
Set type: interacting protein
Association: protein-protein associations from low-throughput or high-throughput protein-protein interaction data
Measurement: association by data aggregation

Genes (5):
- BMP4 (bone morphogenetic protein 4)
- BMP2 (bone morphogenetic protein 2)
- BMP5 (bone morphogenetic protein 5)
- BMP7 (bone morphogenetic protein 7)
- MYC (MYC proto-oncogene, bHLH transcription factor)
